# Multiple Myeloma

Organism: Homo sapiens
Source: Enrichr library GeDiPNet 2023
Set type: genes associated with a disease
Resource: http://gedipnet.bicnirrh.res.in/

Genes (104):
- MUC1 (mucin 1, cell surface associated)
- SP140 (SP140 nuclear body protein)
- BTG1 (BTG anti-proliferation factor 1)
- KLF2 (KLF transcription factor 2)
- MIR92A1 (microRNA 92a-1)
- EPHX1 (epoxide hydrolase 1)
- BAK1 (BCL2 antagonist/killer 1)
- ELL2 (elongation factor for RNA polymerase II 2)
- TNFRSF13B (TNF receptor superfamily member 13B)
- CDCA7L (cell division cycle associated 7 like)
- PPT2 (palmitoyl-protein thioesterase 2)
- ARK2C (arkadia (RNF111) C-terminal like ring finger ubiquitin ligase 2C)
- MED24 (mediator complex subunit 24)
- SPARC (secreted protein acidic and cysteine rich)
- ULK4 (unc-51 like kinase 4)
- SRCAP (Snf2 related CREBBP activator protein)
- KDM6A (lysine demethylase 6A)
- ATG5 (autophagy related 5)
- CHEK2 (checkpoint kinase 2)
- SOD2 (superoxide dismutase 2)
- NUAK1 (NUAK family kinase 1)
- CCND1 (cyclin D1)
- GGNBP1 (gametogenetin binding protein 1 (pseudogene))
- IDH2 (isocitrate dehydrogenase (NADP(+)) 2)
- MIR19A (microRNA 19a)
- BNIP3 (BCL2 interacting protein 3)
- BMF (Bcl2 modifying factor)
- NRAS (NRAS proto-oncogene, GTPase)
- NQO1 (NAD(P)H quinone dehydrogenase 1)
- CCL2 (C-C motif chemokine ligand 2)
- HSPB1 (heat shock protein family B (small) member 1)
- PRAME (PRAME nuclear receptor transcriptional regulator)
- MCL1 (MCL1 apoptosis regulator, BCL2 family member)
- POU5F1 (POU class 5 homeobox 1)
- RPL36P20 (ribosomal protein L36 pseudogene 20)
- SP3 (Sp3 transcription factor)
- PARP1 (poly(ADP-ribose) polymerase 1)
- LRRIQ4 (leucine rich repeats and IQ motif containing 4)
- HLA-B (major histocompatibility complex, class I, B)
- LRRC31 (leucine rich repeat containing 31)
- CIB3 (calcium and integrin binding family member 3)
- MYC (MYC proto-oncogene, bHLH transcription factor)
- TOM1 (target of myb1 membrane trafficking protein)
- ANKRD27 (ankyrin repeat domain 27)
- FGFR3 (fibroblast growth factor receptor 3)
- CD86 (CD86 molecule)
- DNAH11 (dynein axonemal heavy chain 11)
- LPP (LIM domain containing preferred translocation partner in lipoma)
- NCK1 (NCK adaptor protein 1)
- CSF2 (colony stimulating factor 2)
- CDKN2C (cyclin dependent kinase inhibitor 2C)
- DTNB (dystrobrevin beta)
- PSORS1C1 (psoriasis susceptibility 1 candidate 1)
- WAC (WW domain containing adaptor with coiled-coil)
- GRAMD1B (GRAM domain containing 1B)
- B2M (beta-2-microglobulin)
- LRRC34 (leucine rich repeat containing 34)
- CBX7 (chromobox 7)
- CACNG4 (calcium voltage-gated channel auxiliary subunit gamma 4)
- BCL2 (BCL2 apoptosis regulator)
- GBA1 (glucosylceramidase beta 1)
- ATP6V0E1P2 (ATPase H+ transporting V0 subunit e1 pseudogene 2)
- IKZF1 (IKAROS family zinc finger 1)
- LCOR (ligand dependent nuclear receptor corepressor)
- ACOXL-AS1 (ACOXL antisense RNA 1)
- CDKN2A (cyclin dependent kinase inhibitor 2A)
- MYNN (myoneurin)
- GSTT1 (glutathione S-transferase theta 1)
- CEP20 (centrosomal protein 20)
- CCHCR1 (coiled-coil alpha-helical rod protein 1)
- CSF3 (colony stimulating factor 3)
- HLA-A (major histocompatibility complex, class I, A)
- IL6 (interleukin 6)
- PTPN11 (protein tyrosine phosphatase non-receptor type 11)
- PSORS1C2 (psoriasis susceptibility 1 candidate 2)
- PTHLH (parathyroid hormone like hormone)
- SMARCD3 (SWI/SNF related BAF chromatin remodeling complex subunit D3)
- PIK3CA (phosphatidylinositol-4,5-bisphosphate 3-kinase catalytic subunit alpha)
- PREX1 (phosphatidylinositol-3,4,5-trisphosphate dependent Rac exchange factor 1)
- LIG4 (DNA ligase 4)
- MIR4435-2HG (MIR4435-2 host gene)
- DIO1 (iodothyronine deiodinase 1)
- CASC19 (cancer susceptibility 19)
- NCAPH2 (non-SMC condensin II complex subunit H2)
- RFWD3 (ring finger and WD repeat domain 3)
- CDK4 (cyclin dependent kinase 4)
- HRAS (HRas proto-oncogene, GTPase)
- ACOXL (acyl-CoA oxidase like)
- USP8P1 (USP8 pseudogene 1)
- PVT1 (Pvt1 oncogene)
- CDH12 (cadherin 12)
- BRAF (B-Raf proto-oncogene, serine/threonine kinase)
- CRBN (cereblon)
- CEP120 (centrosomal protein 120)
- KRAS (KRas proto-oncogene, GTPase)
- IFNA2 (interferon alpha 2)
- KMT2D (lysine methyltransferase 2D)
- TP53 (tumor protein p53)
- BCL2L1 (BCL2 like 1)
- BIRC3 (baculoviral IAP repeat containing 3)
- IRF4 (interferon regulatory factor 4)
- IDH1 (isocitrate dehydrogenase (NADP(+)) 1)
- PCAT1 (prostate cancer associated transcript 1)
- PPT2-EGFL8 (PPT2-EGFL8 readthrough (NMD candidate))
